Gene set: Regulation of Cell Adhesion (GO:0030155)
Species: Homo sapiens
Database: Enrichr library GO Biological Process 2026
Set type: genes annotated to a Gene Ontology biological process
Resource: http://www.geneontology.org/

Genes (142):
- ABL1 (ABL proto-oncogene 1, non-receptor tyrosine kinase)
- ABL2 (ABL proto-oncogene 2, non-receptor tyrosine kinase)
- ACVRL1 (activin A receptor like type 1)
- ADAM10 (ADAM metallopeptidase domain 10)
- ADAM22 (ADAM metallopeptidase domain 22)
- ADAM8 (ADAM metallopeptidase domain 8)
- ADAMDEC1 (ADAM like decysin 1)
- ADGRG1 (adhesion G protein-coupled receptor G1)
- ANGPT1 (angiopoietin 1)
- ARHGDIG (Rho GDP dissociation inhibitor gamma)
- ATM (ATM serine/threonine kinase)
- ATXN3 (ataxin 3)
- AZU1 (azurocidin 1)
- C1QBP (complement C1q binding protein)
- C2CD4A (C2 calcium dependent domain containing 4A)
- C2CD4B (C2 calcium dependent domain containing 4B)
- CBLL1 (Cbl proto-oncogene like 1)
- CBLL2 (Cbl proto-oncogene like 2)
- CCL5 (C-C motif chemokine ligand 5)
- CCR7 (C-C motif chemokine receptor 7)
- CD164 (CD164 molecule)
- CD24 (CD24 molecule)
- CDH13 (cadherin 13)
- CELSR2 (cadherin EGF LAG seven-pass G-type receptor 2)
- CHRD (chordin)
- CXCL12 (C-X-C motif chemokine ligand 12)
- CXCL8 (C-X-C motif chemokine ligand 8)
- CXCR3 (C-X-C motif chemokine receptor 3)
- CXCR4 (C-X-C motif chemokine receptor 4)
- CYTH1 (cytohesin 1)
- CYTIP (cytohesin 1 interacting protein)
- DACT2 (dishevelled binding antagonist of beta catenin 2)
- DEFB118 (defensin beta 118)
- DLL1 (delta like canonical Notch ligand 1)
- DSCAM (DS cell adhesion molecule)
- DSG2 (desmoglein 2)
- DUSP1 (dual specificity phosphatase 1)
- DUSP26 (dual specificity phosphatase 26)
- EFNA5 (ephrin A5)
- ENG (endoglin)
- EPB41L4B (erythrocyte membrane protein band 4.1 like 4B)
- EPHA3 (EPH receptor A3)
- EPHA4 (EPH receptor A4)
- EPHA7 (EPH receptor A7)
- EPHA8 (EPH receptor A8)
- EPHB2 (EPH receptor B2)
- EPHB3 (EPH receptor B3)
- ERBB2 (erb-b2 receptor tyrosine kinase 2)
- ERBB3 (erb-b2 receptor tyrosine kinase 3)
- FBLN1 (fibulin 1)
- FES (FES proto-oncogene, tyrosine kinase)
- FRMD5 (FERM domain containing 5)
- FUT7 (fucosyltransferase 7)
- GPR4 (G protein-coupled receptor 4)
- HRG (histidine rich glycoprotein)
- HYAL1 (hyaluronidase 1)
- IBSP (integrin binding sialoprotein)
- IL12A (interleukin 12A)
- IL12B (interleukin 12B)
- IL18 (interleukin 18)
- ITGAV (integrin subunit alpha V)
- ITGB1BP1 (integrin subunit beta 1 binding protein 1)
- KIF14 (kinesin family member 14)
- KNG1 (kininogen 1)
- LAMA1 (laminin subunit alpha 1)
- LAMA2 (laminin subunit alpha 2)
- LAMA5 (laminin subunit alpha 5)
- LAMB1 (laminin subunit beta 1)
- LAMB2 (laminin subunit beta 2)
- LAMC1 (laminin subunit gamma 1)
- LPXN (leupaxin)
- LYN (LYN proto-oncogene, Src family tyrosine kinase)
- MDK (midkine)
- MIA3 (MIA SH3 domain ER export factor 3)
- MINK1 (misshapen like kinase 1)
- MYADM (myeloid associated differentiation marker)
- NID1 (nidogen 1)
- NRG1 (neuregulin 1)
- NUAK1 (NUAK family kinase 1)
- P4HB (prolyl 4-hydroxylase subunit beta)
- PDE3B (phosphodiesterase 3B)
- PIK3CG (phosphatidylinositol-4,5-bisphosphate 3-kinase catalytic subunit gamma)
- PKHD1 (PKHD1 ciliary IPT domain containing fibrocystin/polyductin)
- PKP2 (plakophilin 2)
- PKP3 (plakophilin 3)
- PKP4 (plakophilin 4)
- PLAU (plasminogen activator, urokinase)
- PLAUR (plasminogen activator, urokinase receptor)
- PLXNB1 (plexin B1)
- PLXNB2 (plexin B2)
- PLXNB3 (plexin B3)
- PLXNC1 (plexin C1)
- PLXND1 (plexin D1)
- PODXL (podocalyxin like)
- PPP1CB (protein phosphatase 1 catalytic subunit beta)
- PPP1R12A (protein phosphatase 1 regulatory subunit 12A)
- PPP3CA (protein phosphatase 3 catalytic subunit alpha)
- PRKCA (protein kinase C alpha)
- PRKD2 (protein kinase D2)
- PRKX (protein kinase cAMP-dependent X-linked catalytic subunit)
- PRSS2 (serine protease 2)
- PTK2 (protein tyrosine kinase 2)
- PTK2B (protein tyrosine kinase 2 beta)
- PTPRJ (protein tyrosine phosphatase receptor type J)
- RAC2 (Rac family small GTPase 2)
- RAP1GAP (RAP1 GTPase activating protein)
- RASA1 (RAS p21 protein activator 1)
- RET (ret proto-oncogene)
- RHOD (ras homolog family member D)
- RIPOR2 (RHO family interacting cell polarization regulator 2)
- RND1 (Rho family GTPase 1)
- ROCK1 (Rho associated coiled-coil containing protein kinase 1)
- ROCK2 (Rho associated coiled-coil containing protein kinase 2)
- SAA1 (serum amyloid A1)
- SEMA4D (semaphorin 4D)
- SEMA5A (semaphorin 5A)
- SFN (stratifin)
- SIPA1 (signal-induced proliferation-associated 1)
- SPN (sialophorin)
- SPOCK1 (SPARC (osteonectin), cwcv and kazal like domains proteoglycan 1)
- SPOCK2 (SPARC (osteonectin), cwcv and kazal like domains proteoglycan 2)
- SPOCK3 (SPARC (osteonectin), cwcv and kazal like domains proteoglycan 3)
- SRC (SRC proto-oncogene, non-receptor tyrosine kinase)
- STX3 (syntaxin 3)
- STX4 (syntaxin 4)
- TESC (tescalcin)
- TFE3 (transcription factor binding to IGHM enhancer 3)
- TGFBI (transforming growth factor beta induced)
- TGM2 (transglutaminase 2)
- TMEM102 (transmembrane protein 102)
- TNC (tenascin C)
- TNF (tumor necrosis factor)
- TNFRSF18 (TNF receptor superfamily member 18)
- TNFSF18 (TNF superfamily member 18)
- TNN (tenascin N)
- TNXB (tenascin XB)
- TPM1 (tropomyosin 1)
- VEGFA (vascular endothelial growth factor A)
- VTN (vitronectin)
- YTHDF2 (YTH N6-methyladenosine RNA binding protein F2)
- ZDHHC2 (zDHHC palmitoyltransferase 2)
- ZFHX3 (zinc finger homeobox 3)
